Regulator (lncRNA or gene): MGAT3-AS1 (MGAT3 antisense RNA 1)
Species: Homo sapiens
Database: LncTarD

Positively regulated targets (3):
- NFKB1 (nuclear factor kappa B subunit 1): Kidney injury, ceRNA(miR-22), apoptosis process(+);inflammatory response(+); PMID 30666657
- PTEN (phosphatase and tensin homolog): Kidney injury, ceRNA(miR-22), apoptosis process(+);inflammatory response(+); PMID 30666657
- TLR4 (toll like receptor 4): Kidney injury, ceRNA(miR-22), apoptosis process(+);inflammatory response(+); PMID 30666657
